# PMC8335898-12864 2021 7904 MOESM12 ESM.xlsx-up Fts2 Vs Fs2-Unnamed 7

Organism: Homo sapiens
Source: Enrichr library Rummagene signatures
Set type: gene sets mined from supplementary tables of open-access papers
Resource: https://rummagene.com/

Labelled up (1359):
AASDH ABCC1 ABCE1 ABCG8 ABL1 ABR ACACA ACBD3 ACBD6 ACIN1 ACSS1 ACTB ACTG1 ACTL7A ACTN4 ACTR1A ACTR2 ACVR1B ADAMTS6 ADAT1 ADCY2 ADD1 ADD3 AFF1 AFF2
AFF4 AFTPH AHCTF1 AHCYL1 AHNAK AKAP4 AKR1B1 ALK ALPK2 AMBRA1 AMN1 AMOT ANGPT1 ANKHD1 ANKHD1-EIF4EBP3 ANKRD11 ANKRD12 ANKRD17 ANKRD28 ANKS1A ANO1 AOX1 AP1G1 AP1G2 AP2A2
AP2S1 AP3M1 APBB2 APC AR ARCN1 ARF4 ARFGAP3 ARFGEF1 ARFGEF2 ARFGEF3 ARHGAP12 ARHGAP24 ARHGAP29 ARHGAP32 ARHGAP5 ARHGDIA ARHGEF10L ARHGEF2 ARID1A ARID1B ARID2 ARID3B ARID4B ARID5B
ARIH2 ARL10 ARL13B ARL4A ARL4C ARMCX3 ARMH1 ARPC4 ASB14 ATE1 ATF7IP ATG16L2 ATOSA ATP23 ATP5F1A ATP6V1C1 ATP6V1E1 ATP6V1G1 ATRX ATXN1 AUH AUTS2 AVIL AVL9 B4GAT1
BAG4 BAG5 BANF1 BARX2 BAZ1A BAZ1B BAZ2B BBX BCAR1 BCCIP BCL9 BCL9L BCLAF1 BCR BCS1L BHLHA15 BHLHE40 BICD1 BICD2 BICRA BICRAL BID BLTP1 BLTP3B BMPR2
BMS1 BNIP3L BORA BPTF BRD1 BRD2 BRD3 BRD7 BRD9 BRINP3 BRWD1 BSDC1 BTAF1 BTBD9 BTF3 BTG1 BUB1B BZW1 CA6 CAB39 CABIN1 CABLES2 CALCOCO1 CALM1 CALM3
CALR CAMK2N1 CAND1 CAPRIN1 CARF CARNMT1 CASC3 CASZ1 CBFA2T2 CBL CBX4 CCAR1 CCAR2 CCDC136 CCDC149 CCDC18 CCDC182 CCDC186 CCDC191 CCDC28A CCDC42 CCDC54 CCDC82 CCDC85C CCDC93
CCND1 CCND3 CCNE2 CCNG1 CD151 CD47 CD52 CDC37 CDC42EP4 CDK12 CDK13 CDK18 CDK2AP2 CDKN1B CDO1 CDPF1 CDV3 CDYL CEBPG CEBPZOS CEMIP2 CENPF CEP128 CEP162 CEP170B
CEP295 CES3 CETN1 CFAP97 CFDP1 CFL1 CHD1 CHD3 CHD6 CHD8 CHD9 CHMP4B CHMP4BP1 CHMP5 CHP1 CHRNA3 CIPC CIRBP CLASP1 CLCN3 CLDN20 CLEC16A CLIC3 CLIC6 CLINT1
CLIP1 CLTC CNOT1 COBLL1 COIL COL14A1 COX11 COX17 COX6A1 CPEB4 CRACD CREB3L1 CREBBP CREG1 CRK CRY2 CRYM CSDE1 CSE1L CSNK1G3 CST11 CSTB CSTF2T CTBP1 CTBP2
CTNNA1 CTNNB1 CTNND1 CTR9 CTSC CTSL CTSV CTTN CUL2 CWF19L2 CXCL1 CXCL2 CXCL3 CYB5A CYP19A1 CYP7B1 DAAM1 DACT3 DAPK3 DBI DCAF1 DCAF5 DCUN1D1 DDHD1 DDI2
DDO DDR2 DDT DDTL DDX17 DDX20 DDX24 DDX3X DDX5 DDX6 DENND2B DENND2D DESI1 DHX29 DHX32 DHX58 DHX9 DICER1 DIDO1 DIPK1B DIS3L2 DISC1 DKKL1 DLG1 DLG5
DMRTA1 DMXL1 DNAAF2 DNAH9 DNAJA4 DNAJB1 DNAJB2 DNAL4 DNMBP DNTTIP2 DPF1 DPP8 DSG2 DSP DTWD2 DUSP1 DUT DYNC1H1 EAF1 EARS2 EBF2 EDC3 EEF1B2 EFCAB7 EFHD2
EFNB2 EGLN1 EHBP1 EHD1 EHF EHMT1 EIF1AD EIF3A EIF4A1 EIF4A2 EIF4A3 EIF4E2 EIF4EBP2 EIF4G3 EIF5A2 EIF5B ELAVL2 ELF2 ELF5 ELOA ELOVL1 EMC7 EMX2 ENTPD5 EP300
EP400 EPB41 EPG5 EPHA5 EPHX1 EPHX3 EPS8 ERBIN ERCC6 ERGIC2 ESCO1 ESR1 ETF1 EWSR1 EXO5 EXOG EXPH5 EZH2 EZR F12 FAAP24 FABP3 FAM120A FAM124A FAM168A
FAM184A FAM193A FAM193B FAM20B FAM32A FAM3C FANCD2 FARP1 FASN FAXDC2 FBRS FBXL18 FBXO21 FBXO24 FBXO25 FBXO38 FBXO39 FBXO5 FBXW11 FBXW7 FEM1B FEM1C FFAR2 FHIP1A FITM1
FKBP5 FLII FLVCR2 FLYWCH1 FMN1 FMOD FN1 FNBP4 FNDC11 FNDC3A FNDC3B FOXA2 FOXM1 FOXN3 FOXO3 FRAT1 FRMD4B FRS2 FRYL FSIP2 FYCO1 GABARAP GALK2 GALM GAPDH
GARIN4 GATA2 GATA3 GATAD2A GBF1 GEMIN5 GFRA2 GGN GIGYF2 GINM1 GIPC2 GIT1 GLA GLIS3 GLYR1 GNAI2 GNAS GNE GNG12 GNMT GOLGA3 GOLGA5 GOLGB1 GOLPH3L GON7
GPANK1 GPATCH1 GPBP1 GPC3 GPD2 GPRASP1 GPRIN3 GPT2 GPX5 GRHL2 GRK3 GRM3 GSG1 GSPT1 GSTA1 GSTA2 GSTA3 GSTA5 GYS1 H1-0 H1-10 H1-4 H1-7 H2AC4 H2AC8
H2AJ H3-3A H3-5 HACL2 HAO2 HAPLN1 HARS2 HCFC2 HDAC1 HDGF HDGFL2 HEATR6 HECTD4 HIF1A HIPK2 HIPK3 HIRA HIVEP2 HMG20B HMGB4 HMGCS1 HMGN2 HMOX2 HNF1A HNRNPA1
HNRNPA1L2 HNRNPA1L3 HNRNPA2B1 HNRNPD HNRNPH2 HNRNPK HNRNPM HNRNPU HOOK2 HORMAD2 HOXA7 HOXB6 HOXB7 HOXB8 HSF2 HSP90AA1 HSP90AA4P HSPA1L HSPA4L HSPA5 HSPA8 HSPD1 HUWE1 HYPK ICA1
ICE2 IDE IER2 IFIT2 IFNLR1 IFT22 IFT46 IGF1R IGFBP7 IGSF1 IK IKZF2 IL16 ILRUN INCENP INO80D INO80E INPPL1 INTS5 INTS6L INTU IP6K1 IPO5 IPO7 IQCE
IQCF1 IQGAP2 IRF2BP2 IRGQ IRS2 ITGA2B ITGA5 ITGB8 JHY JMJD1C JMY JUP KANK1 KANSL1L KARS1 KAT6A KAT6B KBTBD7 KCMF1 KCNJ8 KDM2A KDM4C KDM6B KIAA0513 KIAA0753
KIAA1217 KIAA1328 KIDINS220 KIF17 KIF21A KIF27 KIF3B KIF3C KITLG KLF10 KLF5 KLHDC3 KLHL21 KLHL24 KLHL32 KMT2C KMT5B KPNB1 KRT74 KRT8 LAMTOR3 LARP1 LATS1 LCP1 LDOC1
LEPROT LGALS12 LIMA1 LIMCH1 LMTK2 LNX2 LONP1 LPCAT1 LPP LRATD1 LRATD2 LRRC71 LRRC8C LRRIQ1 LTN1 LUZP1 LYAR LYSMD3 LYST LZTFL1 LZTS2 MACC1 MACF1 MAGI1 MAGI3
MAIP1 MAML2 MAML3 MAP2K2 MAP3K1 MAP3K12 MAP3K4 MAP3K9 MAPK10 MAPK8IP3 MAPKAP1 MARCHF2 MARK2 MAST4 MATCAP2 MBD1 MBD3 MBNL2 MBP MCL1 MCM2 MDC1 MED19 MEIG1 METAP2
METTL25B MFAP5 MFF MGA MIB2 MICAL3 MINK1 MIOS MKRN3 MLEC MLLT11 MLXIP MNDA MOB3C MORF4L2 MOSPD1 MPHOSPH8 MPHOSPH9 MPND MPP7 MPRIP MRPL17 MRPL41 MRPL49 MRPL57
MRPS34 MRPS6 MRS2 MRTFB MSH6 MSRA MSRB1 MT-CO2 MT-CYB MT-ND1 MTA2 MTCL2 MTFR2 MTHFD2L MTHFR MTIF2 MTMR2 MTMR3 MTRES1 MTUS1 MUC15 MVP MXD3 MYBBP1A MYCBPAP
MYH14 MYH9 MYO10 MYO1B MYO1D MYRIP N4BP2 NACC1 NANS NASP NAT9 NBR1 NCOA1 NCOA2 NCOA3 NCOA4 NCOA5 NCOA6 NCOA7 NDRG2 NDUFB10 NDUFS1 NDUFS5 NEK1 NEK11
NEURL1 NF2 NFATC1 NFE2L2 NFIB NFIX NFKBIA NFKBIE NGRN NHERF1 NHLRC2 NHSL1 NIN NKAIN2 NKTR NOC3L NOL10 NOL3 NOL8 NOLC1 NPC2 NPEPPS NR1D2 NR1H2 NR4A3
NRDC NRDE2 NRIP1 NSD1 NSD3 NTAN1 NTAQ1 NTNG1 NUCKS1 NUCLEOLIN NUDCD3 NUDT12 NUDT3 NUDT9 NUFIP2 NUMA1 NUP210L NUP50 NUP54 NUP62 NWD2 OAZ1 ODAD4 ODC1 OGA
OGFOD1 OGFOD3 OGFR OPA1 OPTN OS9 OSBP OSBPL8 OSR1 OTC OTUD7A OTUD7B OXR1 P4HB PABPC1 PABPC3 PABPN1 PACSIN2 PAIP2 PAK1 PALM2AKAP2 PALM3 PANK3 PARG PATJ
PAXIP1 PBXIP1 PCBP1 PCCB PCDH1 PCF11 PCM1 PCMTD1 PCNX1 PCOLCE PDCD4 PDE4A PDE4DIP PDIK1L PDS5A PEG10 PEX14 PFN2 PGK2 PHACTR4 PHF12 PHF21A PHF3 PHF7 PHLDB2
PHLPP1 PHRF1 PHTF1 PIAS1 PIERCE1 PIK3CB PIK3R1 PIN4 PIP4K2B PIPOX PJA1 PJA2 PKD2 PKIB PLCE1 PLCH1 PLEKHA5 PLEKHA6 PLEKHF1 PLEKHG3 PLEKHM3 PLPPR3 PML PNN PNRC1
PNRC2 POFUT4 POLR2G POLR3C POU3F3 PPFIBP1 PPFIBP2 PPIB PPM1D PPP1CB PPP1R3B PPP2CA PPP4R3A PPP4R3B PPP6R3 PRDM4 PREPL PRKAG2 PRKAR2A PRKD3 PRM2 PRP4K PRPF40A PRPF6 PRPF8
PRPS2 PRR14L PRR30 PRRC1 PRRC2A PRRC2C PSMA6 PSMA7 PSMC5 PSMD2 PTBP3 PTK2 PTK6 PTMA PTP4A1 PTP4A2 PTPN13 PTPRG PYCR1 PYHIN1 QSER1 RAB11FIP4 RAB1A RAB27A RAB2A
RAB3GAP1 RAB6A RAB6C RAB6D RABEP1 RABEP2 RABGAP1L RAC1 RAI1 RALBP1 RALGAPA2 RANBP2 RASAL2 RASGEF1C RB1CC1 RBBP6 RBBP7 RBM12 RBM15B RBM33 RBM47 RBM6 RBMX RC3H1 RCOR3
RECQL RELN RERE RESF1 REST RETREG2 REV3L RGS4 RHOA RILPL1 RLF RLIM RNASE12 RNF121 RNF141 RNF145 RNF146 RNF216 RNF6 RO60 RPAP2 RPGRIP1L RPL10A RPL13 RPL18
RPL22 RPL24 RPL27 RPL32 RPL36A RPL36AL RPL5 RPL6 RPL7 RPL8 RPLP0 RPLP0P6 RPRD1B RPRD2 RPS11 RPS15 RPS17 RPS20 RPS26 RPS26P11 RPS3 RPS3A RPS4X RPS6KA3 RPS6KC1
RPSA RPSA2 RRAGA RRAGC RRAS RRBP1 RREB1 RRP1B RSF1 RSPH3 RTL1 RYR3 S100A11 S100PBP SACK1H SAFB SAMD4A SAMD8 SAT1 SATB1 SAV1 SBDS SBNO1 SCAF4 SCIMP
SCML4 SCN5A SEC16A SEC23IP SEC24A SEC24D SEC31A SEC61B SECISBP2L SENP7 SERBP1 SERP1 SERPINB12 SERPIND1 SETD1A SETD1B SETD2 SETD5 SETX SF1 SF3A1 SF3B1 SF3B2 SFMBT1 SFPQ
SGO2 SH2D5 SH3BGRL SH3BGRL2 SH3BGRL3 SH3BP4 SHANK2 SHCBP1L SHISA2 SHISA3 SHOC2 SHROOM3 SIK2 SIKE1 SIL1 SIN3A SIPA1L3 SKI SLC15A4 SLC16A1 SLC16A14 SLC17A6 SLC25A3 SLC25A5 SLC35B2
SLC38A11 SLC38A12 SLC39A7 SLC41A1 SLC45A4 SLC4A1AP SLC7A6OS SLF1 SLF2 SLK SLTM SMAD4 SMAD5 SMARCA2 SMARCC2 SMC1A SMC3 SMC4 SMG1 SMG6 SMIM14 SNAPIN SND1 SNRNP200 SNTB1
SNX12 SNX18 SNX21 SON SORD SORL1 SOS2 SOX6 SOX9 SP1 SP3 SPATA17 SPECC1 SPG11 SPPL2B SPTBN1 SPTY2D1 SPZ1 SREK1 SRPK2 SRRM2 SRSF4 SRSF6 SSR2 SSRP1
SSX2IP ST7L STARD7 STAT5B STK11 STK24 STK40 STOX2 STRBP STX17 STXBP5L SUCO SUDS3 SUGP1 SUGP2 SUMO1 SUMO2 SUPT7L SVIP SYNRG TAB2 TAB3 TACC2 TAF3 TAF7
TAFA4 TAOK1 TARS1 TATDN1 TBATA TBC1D10B TBC1D14 TBC1D2 TBC1D8 TBR1 TBX2 TBXAS1 TCERG1 TCF7L2 TCTN3 TDRD7 TDRD9 TENM2 TENM4 TENT4B TENT5A TERF2 TEX15 TEX50 TFPT
THNSL1 THOC2 THRAP3 THRB THUMPD2 TIAM2 TIMM29 TJP1 TLCD1 TLE1 TLE4 TLE5 TMEM184C TMEM185B TMEM260 TMEM39A TMF1 TMSB10 TMSB4X TNK2 TNRC18 TNRC6B TOB1 TOB2 TOMM70
TOPBP1 TOR1AIP2 TOX4 TP53BP2 TPM1 TPM3 TPT1 TPT1P8 TRAFD1 TRAM1 TRANK1 TRAPPC12 TRIM10 TRIM23 TRIM24 TRIM28 TRIM36 TRIM37 TRIM56 TRIM8 TRIP11 TRIP12 TRIR TRPC3 TRPM7
TRPS1 TSLIG1 TSPAN6 TSPYL1 TSPYL2 TSPYL6 TSSK2 TSSK4 TTC17 TTC28 TTC3 TTC33 TTI2 TTLL5 TUBA1B TUBB6 TUBGCP3 TUT4 TUT7 TXNIP UBAP1 UBB UBC UBE2D3 UBE2G2
UBE2H UBE2L3 UBE2L5 UBE2O UBFD1 UBL3 UBN1 UBQLN1 UBQLN2 UBR5 UBTD2 UBXN1 UBXN2A UCHL3 UHMK1 UNC13B UQCRC2 USF3 USH2A USHBP1 USP1 USP10 USP25 USP34 USP36
USP37 USP4 USP40 USP43 USP44 USP47 USP53 USP6NL USP7 USP9X UTP6 VAPB VASH2 VAT1 VCF1 VCP VEZT VIRMA VPS13B VPS13D VPS18 VPS52 VTA1 VTI1B WAC
WAPL WASHC3 WASL WBP2 WDR35 WDR44 WDR49 WDR6 WIPF2 WNK1 WNK3 WSB2 WTAP WWC2 XBP1 XPO6 YAP1 YARS1 YBEY YBX3 YEATS2 YLPM1 YME1L1 YPEL5 YTHDC1
YTHDF2 YTHDF3 YWHAB YY1 ZBTB16 ZBTB18 ZBTB20 ZBTB38 ZBTB4 ZBTB40 ZBTB43 ZBTB48 ZBTB7A ZC2HC1C ZC3H11A ZC3H11B ZC3H12C ZC3H13 ZCCHC17 ZCCHC2 ZCWPW1 ZDHHC8 ZFHX3 ZFHX4 ZFR
ZFYVE1 ZFYVE16 ZHX1 ZKSCAN1 ZMYM2 ZMYND11 ZNF106 ZNF146 ZNF217 ZNF24 ZNF276 ZNF316 ZNF362 ZNF407 ZNF503 ZNF512B ZNF513 ZNF516 ZNF609 ZNF629 ZNF641 ZNF644 ZNF652 ZNF664 ZNF7
ZNF704 ZNF740 ZNF800 ZNHIT2 ZRANB1 ZSCAN12 ZSWIM6 ZXDC ZYG11B

Study: PMC8335898
